Organism: Homo sapiens
Source: Harmonizome dataset HMDB Metabolites of Enzymes
Set type: metabolite
Association: protein-metabolite associations by manual literature curation
Measurement: association by literature curation

Genes (77):
PLCD3, PLB1, PITPNA, PEBP1, PCYT1A, PLA2G2A, PLA2G6, BDH1, SCGB1A1, PLA2G12A, PLA2G2F, LYPLA1, CLC, ATP10B, PLA2G10, PLSCR2, ATP8A2, ATP9A, PLSCR4, PLA2G2E, PLD4, PEBP4, ATP11A, PLSCR1, MOGAT2,
ARFGAP1, LPCAT2, ATP8B2, ATP11C, CHKA, ATP8B1, PITPNB, PLA2G4C, PLA2G4D, ATP10A, PLD2, PCTP, ATP8B4, PLA2G5, PCYT1B, ATP10D, LPCAT1, PLA2G1B, PEMT, PITPNM1, PITPNM3, PLD6, PLD3, CHPT1, PLSCR5,
APOA5, PLD1, PLTP, LRAT, PLA2G12B, PLA2G4E, PLA2G2C, ABCB4, PLA2G2D, PITPNM2, LCAT, PLSCR3, LYPLA2, PLA2G15, LPCAT3, CEPT1, PTDSS1, ATP8A1, ATP8B3, PLA2G4A, PLA2G3, SGMS2, PLA2G4F, ATP11B, PLA2G4B,
PNPLA6, SGMS1

Set: PC(20:5(5Z,8Z,11Z,14Z,17Z)/18:3(9Z,12Z,15Z))
Link: http://www.hmdb.ca/metabolites/HMDB08502
